GO term: urotensin II receptor activity
Species: Danio rerio
Database: Gene Ontology annotations
Description: Combining with urotensin II to initiate a change in cell activity.
Identifier: GO:0001604
Parent terms: is a G protein-coupled peptide receptor activity
Aspect: molecular function
Evidence codes: IBA biological aspect of ancestor; IEA electronic annotation

Genes annotated directly (3):
- uts2r4 (urotensin-2 receptor 4): enables, IEA; IBA
- uts2r5 (urotensin-2 receptor 5): enables, IEA
- uts2r1 (urotensin 2 receptor 1): enables, IBA
